Organism: Homo sapiens
Source: DoRothEA, low-confidence levels D and E
Confidence scale: A (highest, curated) to E (lowest, predicted from motifs or co-expression)

Confidence E, negative mode of regulation (1):
- PDLIM7 (PDZ and LIM domain 7)

Confidence E, positive mode of regulation (1247):
DDX41, FAM167A, CENPA, HERPUD1, SLCO2B1, OGFR, NUP62, NYNRIN, SLC7A7, TET3, PHAF1, XXYLT1, LAMTOR4, NRDC, CIAO2A, MYCL, GALNT9, AKR1B1, TMEM236, STAB1, ISG15, DHRS9, FKBP11, MAP3K21, CDT1,
CD276, TRIM41, UBAC2, CFAP91, CDC20, PTPRO, FMR1, ANKRD34A, CCR5, ITPA, CRYBG1, TNF, MGST2, ATOSB, MYO7A, DDX42, RASSF7, EHF, OXLD1, IL2RG, ATG16L2, GPHN, FBXL9P, RTN4, FBXW9,
EPSTI1, DDX55, TMEM164, TMEM208, ST14, CORO7, NPL, SCAMP4, TACC3, ARAP1, HEXD, GMFG, ARHGAP27, S100A2, SIDT1, CD300C, HLA-C, PYM1, CENPF, GAA, RPS6KA1, SLC44A2, NEU3, SORBS3, CA13,
ARHGAP9, CD86, ERBB2, TMC8, DBR1, P2RY13, ITGAM, FZD3, IGSF6, XAGE3, DUSP18, ATP8B3, TLR7, GPR132, TBXAS1, TCEA2, CCM2, NLRC5, H2AB2, ZNRF2, SAMD15, ASPHD2, STXBP2, FCGR2B, CHST13,
TTYH3, THAP3, DUX4, SNX8, ATP10A, SIRPB2, CD163L1, VNN1, ASGR1, ASCL2, SIGLEC14, VENTX, MKNK1, CSTA, ZNFX1, MS4A4E, MAF, RPUSD1, CYFIP1, TRIM14, DAPP1, ATP6V1F, RAB37, KATNAL1, PNKD,
CD33, PLB1, RIN1, SRP54, CTSS, ATF3, TSC22D1, PLEKHA2, SHMT1, SLC38A3, INPP5D, RASGRP4, VAV1, MFSD1, KCNQ1, AHRR, TEX264, GBA1, SPI1, GPX1, CGGBP1, TMEM156, ACY3, CMTM3, AHR,
MIA2, SNX17, PLD3, GAPT, COL26A1, TMEM182, ARHGEF1, HLA-DRA, LPAR2, HAVCR2, FAAP24, ZNF710, NUDT1, PLXNA1, EML2, MSR1, ANGPTL6, ULK3, COMMD9, ALOX5AP, C12orf75, SLC16A5, SLC15A3, DAGLB, ENO3,
SLCO5A1, SLC37A4, SNX30, IFT70B, RGS18, IFIT1, NAGA, KLHL21, IL13RA2, DAGLA, WDFY4, CLDN7, RTP4, CYBB, CNDP2, DOK1, CD4, P2RY12, NPAT, RAP1B, SCIMP, DOK3, EMILIN2, ZBP1, ABHD15,
MARCO, CCHCR1, HVCN1, CHRNA10, XRN1, CORO1A, SIGLEC11, NUP50, ARHGDIB, HECTD3, TFCP2L1, RCC2, RGS14, IKZF4, IFITM3, TLR8, TAS2R42, CX3CR1, POLQ, MAP4K1, SIAE, TLR10, H2BC5, STX10, TAX1BP3,
PLEK, OAZ1, FUT4, SARS2, SLC30A10, TRIO, PGBD4, TYK2, MS4A6A, MAP2K3, TMEM102, TMEM150B, LPXN, SFXN5, ICE2, NOD2, TBC1D10A, CMKLR1, IKZF1, WDR81, CTSH, DOLPP1, STAC3, SLC1A3, MYO1F,
CD52, TBC1D10C, NCKAP1L, PLXND1, MEAK7, MYO1G, UNC93B1, BCL7B, CLEC5A, CLDN9, C1QA, SLC24A4, CENPM, AGPAT3, PTPN18, SYTL1, SIPA1, MAP3K13, EVI5, ORAI2, MS4A4A, ABR, SIRT7, SWT1, STARD5,
MST1R, ELAVL2, ZNF532, ABHD12, BICDL2, IL23A, FGFR2, PLPPR3, SOWAHD, LYL1, THEMIS2, ABHD11, TSPAN18, SLC61A1, HLA-DPB1, ADAP1, TRIM11, PRAM1, KIF18B, XIRP2, RGPD1, LFNG, POLR3GL, IFI44, RIC8B,
SLC66A1, TBC1D2, TREM2, PRKCD, AP1G2, LPAR5, PLCG2, AP1S1, TPP1, PLBD2, ADCY7, ELMO3, PGBD5, SLC16A3, B3GNT8, MROH6, OTULINL, ZNF812P, ZNF568, GNGT2, RYR1, EMB, ALOX15B, C2, TTC31,
SLC6A5, ITGB2, LGALS9, TMIGD2, HLA-DMB, E2F2, PRSS54, NLRC4, CYP4F3, WNT10B, CLDN4, CCR2, SIGLEC8, PIK3R5, PPP1CA, UBE2D3, ZNF385A, CCDC97, PSRC1, TMEM60, ZMYND15, MAJIN, PLCB3, MACROH2A1, PAQR7,
SCRIB, CXCL16, NCK2, ZC3H12D, LBHD1, NCAPH, VAV3, SH3BP1, MBOAT1, CLECL1, IFNA1, GM2A, C1orf74, ZNF296, CFAP95, TCIRG1, SNX2, DLEU7, ARPC3, ADGRG5, TRAF3IP3, KCNJ5, DNM1, FAM131A, GEMIN7,
TRMT1L, ITGB7, C1QC, H4C14, SHROOM1, FCGBP, MKI67, PAQR4, MICAL1, TFAP2A, BMF, OTUB2, P2RX7, HMGN3, SLC38A12, FAM47E, AIFM3, ITGAL, FUT7, RNF144B, TMTC1, RBM47, CHST12, P2RX4, BUB1,
PARP15, DALRD3, FBXO41, ELOVL1, RABEP2, ADPGK, SAPCD2, NLRP3, FCGR1A, ACRBP, CALR3, ECE1, MYO1A, CNOT9, CTNS, MRPS12, TRAF5, CFP, NAGK, APOC1, PTK2B, LY86, MORN2, PEAK3, MNDA,
C19orf38, CYB561A3, SLC12A9, PIGBOS1, IFI30, ACTR10, LCP1, RAD51, LIPG, GLMP, TTK, XPC, CLCN7, ABI3, DNAJA1, CD84, MED31, NCF1, CXCR3, POLD4, PROCA1, DPEP2, GPA33, ZNF260, SIGLEC5,
RER1, RHEBL1, HSP90AA1, SELPLG, PRR29, CEP85, FGD3, SUMF1, APBB1IP, FCHO1, TYMP, CES3, RAB36, ARRB2, MYD88, PKMYT1, UNC13D, GRXCR1, PNPLA6, S1PR4, TREML1, PLK1, ALDH16A1, POU2F2, CSE1L,
STK32C, SCAMP2, SIT1, ARHGAP11B, ALG1, SPINT1, SFPQ, VSIG4, KCNMB1, MRPL14, UNC119, TMC6, ERCC5, CHEK2, TTLL5, DUT, LIPA, CSF1R, DDX60, IKBKE, HPGDS, NDUFS7, RNPEPL1, KCNE4, INVS,
FUOM, EZR, PLEKHN1, SCN9A, NBEAL2, GBP6, NCOR1, CD209, SPN, LINGO3, FCGR2A, RPS15A, CYB561D2, GATA6, ANKRD13D, IFIT5, CYP2S1, SRRM1, PRR11, ADAM8, ADAP2, ACOT8, ZNF185, CARD14, TBR1,
LARS2, LRRC25, FCER1G, PARVG, PLAGL2, ARPC1B, ACP5, CD1D, LILRB5, LYVE1, KIAA0930, PSD4, PPM1M, SLC25A19, SYK, ANO9, ZBTB3, SLC49A3, GPR137B, ARHGAP4, POLR3B, GAB3, STK10, ALOX5, RNF122,
CDCA8, RNF121, ATP13A1, LOXL3, FYB1, BCL11B, FUCA2, IL17RA, KCNJ6, SPTLC2, SNX20, SC5D, ATP6V1A, CSTB, RASIP1, GMIP, RUBCNL, GNPTG, LRRK1, CEP55, EFHD2, CSK, VAMP8, CACNA2D4, CFI,
FXYD5, CALHM6, PIK3AP1, IL18, CDC42BPB, GIMAP1, FERMT3, RBM26, HCST, ERP27, MEN1, MGAT4B, WSCD1, DOK2, RUSC1, IL6R, GRN, RFX5, FBXO6, BAX, STAT2, MAP3K10, MRPL39, ARL11, SIGLEC1,
CSF2RA, DYNLRB1, SIGLEC7, SMAP2, PREX1, PLCB2, ZNF674, HPSE, MAFB, GPC2, IQSEC2, TMEM273, VOPP1, MCM5, MILR1, GRK2, LTA, LNP1, COLEC11, VANGL1, TPSAB1, PMFBP1, CCR6, NT5DC2, TMEM127,
TRIM21, DEF6, RABGGTA, CARD11, MS4A7, LST1, EXO5, EZH1, PAK1, ZNF544, TXNDC17, CYFIP2, MTMR4, TOR4A, CD74, RNF135, FCGRT, PTGS1, TASL, AP2S1, MTFR1L, F12, DRD5, TSPO, TSTD1,
CLEC7A, RPS6KA4, GPR65, USP45, MOB3A, TBC1D10B, TNNI2, ARHGAP11A, SCRN2, ARHGAP25, RGS10, TMEM79, UBXN11, CLN3, ING4, ZDHHC12, CTSD, MCOLN1, LAIR1, TSPAN17, APOBR, FANCA, MAGOH, PEPD, BRAT1,
KLHL18, NYAP2, CYBC1, CNTN1, PRKCB, PPP1R12A, LRRC74A, TARBP2, COMMD5, JKAMP, SPA17, SCARB2, MAPKAPK3, XRCC6, CABP4, RINL, MBNL1, ARHGAP45, SH3TC1, CEBPA, FCER2, KLHL7, OSMR, GHDC, SLC46A2,
XAGE5, AKAP8, RNF166, CD200R1, SMUG1, TMPRSS13, TYSND1, FAR2, PIP4K2C, TSLIG3C, TP53I3, RHEX, LTB4R2, LSP1, SLC6A12, RNASET2, MTX1, GUSB, ETHE1, PSTPIP1, COLGALT1, FABP7, PCK2, CSF2RB, CAPN1,
CD300LB, SASH3, DIS3L2, PIK3CD, MED18, MEP1A, FIS1, PLA2G15, TWF2, NCAPD2, MICB, OSCAR, BST2, ABCC3, RENBP, SYNJ2BP, TGFB1, CYRIB, ZBTB24, DTX3L, CNPY3, CCDC88C, PRKCZ, CHTF8, PBX1,
ABRACL, NECAP2, SLC67A1, KRTCAP2, IDH1, KCNE3, TNFRSF10A, TRAPPC1, DENND4B, IFFO1, VPS25, TNFSF11, C3AR1, SRRM3, GSTK1, HK3, MSX2, TSC2, PGLS, JAG1, DDAH1, ZNF18, NRROS, SLC36A1, RELL2,
LIMK1, CLDN1, TRADD, LCP2, EVI2A, PI4K2A, CARD16, BFSP1, PHETA2, ARRDC1, TMEM106A, PRSS36, C16orf54, DEF8, HOMEZ, CYBA, RFXANK, ZYX, RTL10, CTSZ, CLEC12A, TXK, KCTD11, SLC39A11, BTK,
IGSF21, FCRL5, RASSF4, PTPRJ, LILRA2, MFNG, CFAP44, TSPAN14, TFEC, SIRPG, AP2A2, RNH1, EVI2B, TRIM50, CARMIL2, GLYCTK, MVB12A, SLC6A9, TRAPPC14, TMIGD3, PEA15, CCDC88B, KCNJ5-AS1, PCNA, RNPEP,
SIRT2, HCLS1, JAML, SNAI3, NSMCE4A, GGA1, OPRL1, FANCD2, TRIM65, DDIAS, PYCARD, CEBPG, CYP4F2, KCNK6, PTK6, SYNJ2, IQGAP3, TRIM46, FMNL1, KDM2B, TMEM134, NR5A2, EEIG1, GTPBP3, GNA15,
CCDC30, AMDHD2, NFAM1, DOCK2, GPR34, CCDC34, CFD, SPIRE1, C2CD2L, NUP210, FASTKD3, CC2D1A, KCNC3, EAF2, TTC7A, GSDMA, SPPL2B, AOAH, MYH14, CNEP1R1, ZBTB6, BTN3A2, P2RY6, ARHGAP22, CTSB,
FPR3, IRAG2, CEP131, TIPE2, SSH3, LAT2, HCK, IFI27, CPVL, PDE6B, SEC24C, RCSD1, CIROZ, CD300A, DENND2D, SPNS1, MAST3, KDM5B, UBL5, LLGL1, CD53, CD244, RNASE1, STK11IP, NCF2,
CD14, CD300LF, FNDC10, LIMD2, ARHGEF11, FMN1, SREBF1, CD5, TMEM121B, SYT4, NCF4, CNP, PLAAT2, SCMH1, CTTN, SLC16A13, RNASE6, GCNT1, SHKBP1, ZFYVE26, ZNF287, LACC1, UHRF1, CKLF, CLSPN,
RBM43, CORO2A, APOE, MPEG1, SNIP1, POFUT2, CRX, AMPD3, ENC1, GBGT1, MTHFD1L, RUNX3, FAM107B, PCDHGC4, RPA2, AP1B1, MID2, SLC15A2, SHC1, SRD5A1, SMAD3, FBRS, TBC1D22A, OS9, TIMD4,
ADORA1, MELK, FKBP15, TGFBI, ATP9B, ADAMDEC1, ATP6V0D1, LGMN, MFSD11, CFAP119, DTX2, RAP2B, IL27RA, CD180, SAMD9, FBP1, ACP2, FAM110A, UHRF2, CASP1, CLN6, ARHGAP30, SNX11, MLPH, APH1A,
SACK1H, LYPLA2, FFAR4, RUFY2, CBX2, GAL3ST4, HHEX, SLC37A2, C1orf162, ANO5, GIMAP2, PTPN7, HYLS1, RAC2, CCDC167, MTFR2, NUDT22, FAM78A, BIN2, CSF3R, SYT14, DCAF15, F13A1, RCCD1, ABCC5,
AP5S1, CARD17P, OAS1, RAB27B, ATP6AP1, TMEM250, RHBDD3, DDX60L, PIGR, KMO, PRRG2, GRIN2D, PFKL, DHX58, OAS2, TRPV4, ARMC7, TNFRSF11A, BRME1, ACP3, MS4A14, TOR2A, CYB561, DHX37, CCR1,
LRP5L, TMEM154, COMTD1, TRMU, BLM, DBNL, FOLR2, ANKRD7, KANSL3, GLB1, OR2V2, KREMEN2, TROAP, CASP10, FIBP, CLEC10A, M1AP, GPSM3, AIF1, LILRB4, THRAP3, GRB2, DENND1C, AMER1, ASGR2,
BBLN, RBM48, DOCK8, MAN2B1, FGD2, BPNT1, SFXN3, ATF6B, PGD, USP15, TDRD7, SLC2A9, RPP25, GJC1, C6orf62, LTB4R, KCNE1, GALNT6, CCDC200, ASPM, ZNF804A, SLC68A1, KCTD5, PTPN6, LRRC8D,
ARAF, RHBDF2, INKA1, MX1, SELENOH, GTSE1, SIGLEC9, C1QTNF6, CDH11, COMMD4, HECW2, SYNJ2BP-COX16, PIK3R6, TRUB2, ALDH3B1, ARL4C, KCNN4, FBLN7, UCP2, SSH2, PLAC8, KCNAB2, NSUN2, MBD1, ADARB2,
TRPM2, MATK, HOMER3, HPS1, FOXM1, STAT6, MGAT1, LIAT1, IL12RB1, E2F8, FBXO17, NAGPA, CIP2A, SMC6, OPN3, GPR84, AKAP11, SFT2D3, TSPAN33, FRMD4B, WDTC1, OSBPL3, TINAG, MICAL3, HEATR3,
SEPTIN1, RIPK3, NHSL3, HEYL, CASP2, KCNK13, VAC14, ZC3H4, NPC2, PTAFR, CTSA, HAT1, IL10RA, RGS19, CEP43, FAM25A, SP140, C19orf44, CTNND2, AKR1A1, PCP2, PFKFB2, COG4, FCGR1BP, CCDC69,
IRAK1, MAPK13, SH3BP2, TANGO2, BROX, CERKL, CD37, CYTH1, LILRB1, TNFAIP2, SHTN1, ZWINT, ARID3A, LSM6, FCRL2, CARD9, VDR, RIN2, EFNA4, REEP4, PPP6R1, SLC38A7, PARP9, GALK1, CEACAM21,
CAPG, NUSAP1, SPHK1, C1QB, PHF19, RNF213, GTF2I, CCDC142, FUCA1, SLC29A3, EPHA8, EIF2B4, IRF8, ASF1B, UAP1L1, ATG7, WAS, LILRA1, VPS9D1, DSC2, TLR6, SEC61G, OTOGL, TYROBP, LNPEP,
RASAL3, SYNGR3, RBM24, IKZF3, PSAP, SH3BGRL3, CORO1B, GSTP1, CDK5, WDR90, CYTH4, SIGLEC10, PKP4, CCR3, GPR55, TENM2, SEMA4D, LAPTM5, MAP2K2, DOP1B, PPM1N, DGKA, GPBAR1, SFI1, PIMREG,
H4C7, SLAMF8, SLC38A10, CCDC42, NDST3, CCDC22, RAB42, COX7A1, ADA2, OAS3, EBI3, ETV5, SUSD3, VCX2, NIBAN2, CD2, CIITA, BLNK, TMEM86A, HENMT1, ACSS1, CKS1B

Transcription factor: IRF5 (interferon regulatory factor 5)
